Transcription factor: PBX4 (PBX homeobox 4) (part 1 of 2)
Species: Homo sapiens
Database: TFLink, small- and large-scale evidence

Targets (4956):
A1BG, AACS, AADACL2, AAGAB, AAMP, AARS1, AARSD1, AASDHPPT, AATF, ABCA10, ABCA13, ABCA4, ABCA7, ABCB10, ABCB8, ABCB9, ABCC10, ABCC3, ABCD2, ABCD3, ABCD4, ABHD10, ABHD12, ABHD14A, ABHD17C,
ABHD4, ABHD5, ABHD8, ABI1, ABI2, ABI3BP, ABL2, ABLIM1, ABLIM3, ABR, ABRACL, ABT1, ACAA1, ACAA2, ACACB, ACADSB, ACADVL, ACAP2, ACBD4, ACCS, ACE2, ACIN1, ACKR2, ACLY, ACOD1,
ACOT7, ACOT8, ACOX1, ACOX2, ACP6, ACP7, ACSF2, ACSL3, ACSM1, ACSS2, ACTG1, ACTN1, ACTN3, ACTN4, ACTR10, ACTR1B, ACTR2, ACTR3C, ACTRT3, ACVR1, ACYP2, ADAM22, ADAM28, ADAMTS1, ADAMTS12,
ADAMTS17, ADAMTS3, ADAMTS6, ADAMTSL3, ADAP1, ADAR, ADARB1, ADAT1, ADAT3, ADCK5, ADGRB2, ADGRD1, ADGRE2, ADGRF2P, ADGRF3, ADGRF4, ADGRF5, ADGRG1, ADGRG6, ADGRG7, ADGRL2, ADIPOR1, ADIPOR2, ADISSP, ADK,
ADORA2B, ADPRM, ADRA1D, ADRM1, ADSS2, AFAP1, AFDN, AFG2B, AFMID, AFP, AGAP1, AGBL5, AGK, AGO2, AGPAT1, AGPS, AGR2, AGR3, AGT, AHCY, AHCYL1, AHCYL2, AHI1, AHNAK2, AHRR,
AIFM2, AJUBA, AK2, AK4, AK5, AKAP1, AKAP10, AKAP12, AKAP13, AKAP6, AKAP7, AKAP8, AKAP8L, AKAP9, AKIRIN2, AKNA, AKNAD1, AKR1A1, AKR1B1, AKR1B10, AKR1B15, AKR1D1, AKT3, AKTIP, ALAD,
ALAS1, ALCAM, ALDH18A1, ALDH1A2, ALDH3A1, ALDH3A2, ALDH3B1, ALDH3B2, ALDH6A1, ALDOA, ALG10, ALG10B, ALG11, ALG9, ALK, ALKBH2, ALKBH5, ALKBH7, ALKBH8, ALOX5AP, ALOXE3, ALPK2, ALPL, ALPP, ALS2,
AMBRA1, AMD1, AMDHD2, AMER1, AMPD2, AMPD3, ANAPC10, ANAPC13, ANAPC15, ANAPC5, ANG, ANGEL2, ANGPT1, ANGPTL1, ANGPTL6, ANK2, ANK3, ANKHD1, ANKHD1-EIF4EBP3, ANKMY1, ANKRD1, ANKRD11, ANKRD12, ANKRD13C, ANKRD13D,
ANKRD16, ANKRD17, ANKRD2, ANKRD22, ANKRD27, ANKRD28, ANKRD40, ANKRD40CL, ANKRD44, ANKRD46, ANKRD49, ANKRD53, ANKRD54, ANKUB1, ANKZF1, ANLN, ANO10, ANOS1, ANP32A, ANP32E, ANTXR2, ANXA1, ANXA10, ANXA11, ANXA2,
AOAH, AOPEP, AP2A1, AP2B1, AP2S1, AP3B1, AP3D1, AP3M1, AP3M2, AP3S2, AP4B1, AP4E1, AP4M1, APBA2, APCDD1L, APH1B, APOA5, APOBEC3B, APOL2, APOM, APOO, APP, APPL1, APTX, AQP5,
AQP7, ARAF, ARAP1, ARB2A, AREG, AREL1, ARF1, ARF4, ARF6, ARFGEF1, ARG2, ARGLU1, ARHGAP18, ARHGAP19, ARHGAP21, ARHGAP22, ARHGAP26, ARHGAP28, ARHGAP32, ARHGAP33, ARHGAP35, ARHGDIA, ARHGDIB, ARHGEF10L, ARHGEF11,
ARHGEF2, ARHGEF6, ARID1A, ARID1B, ARID3B, ARID4A, ARID5B, ARIH1, ARIH2, ARL14EP, ARL14EPL, ARL4A, ARMC1, ARMC10, ARMC3, ARMC8, ARMC9, ARMH1, ARMH2, ARMH4, ARNT, ARNT2, ARPP19, ARRB2, ARRDC1,
ARRDC2, ARRDC3, ARSD, ARSG, ARSI, ART3, ARTN, ARVCF, ASAH1, ASAH2, ASAH2B, ASAP1, ASB1, ASB13, ASB2, ASB3, ASB9, ASCC2, ASH2L, ASIC5, ASPH, ASPM, ASTN2, ASXL1, ASXL2,
ATAD1, ATAD2B, ATF2, ATF5, ATF6, ATF6B, ATF7, ATF7-NPFF, ATF7IP, ATG10, ATG13, ATG2A, ATG4C, ATG5, ATG9A, ATG9B, ATIC, ATL2, ATM, ATOSA, ATOSB, ATP13A3, ATP13A4, ATP1A1, ATP23,
ATP2A2, ATP2B4, ATP2C2, ATP5F1B, ATP5F1E, ATP5MC1, ATP6AP2, ATP6V0D2, ATP6V0E1, ATP6V1A, ATP6V1B2, ATP6V1D, ATP6V1G2, ATP6V1G2-DDX39B, ATP7B, ATP8B4, ATPAF1, ATPAF2, ATXN1, ATXN10, ATXN7, ATXN7L1, AUP1, AURKA, AURKAIP1,
AVEN, AVL9, AXDND1, AXIN2, B2M, B3GALNT1, B3GALNT2, B3GAT3, B3GNT5, B4GALT3, B4GALT6, BAALC, BACH1, BACH2, BAG6, BAHCC1, BAIAP2, BAK1, BAMBI, BANF1, BANK1, BASP1, BATF, BATF3, BAX,
BAZ1A, BAZ1B, BAZ2B, BBC3, BBOF1, BBOX1, BBS10, BBS12, BBS2, BBS5, BBX, BCAR1, BCAR3, BCAS3, BCCIP, BCDIN3D, BCL10, BCL2, BCL2A1, BCL2L1, BCL2L13, BCL6, BCL9, BCL9L, BCO1,
BCO2, BCOR, BCR, BDH1, BDH2, BDP1, BEGAIN, BEND6, BEST1, BFAR, BFSP1, BGLAP, BHMT, BICRAL, BIRC2, BKGD, BLCAP, BLID, BLM, BLMH, BLNK, BLOC1S5, BLOC1S5-TXNDC5, BLVRA, BMAL2,
BMERB1, BMF, BMP1, BMP4, BMPR1B, BNC2, BNIP2, BNIP3L, BOC, BORCS5, BPGM, BPI, BPIFC, BPNT1, BPTF, BRAF, BRCA1, BRD2, BRD3, BRD4, BRF1, BRI3BP, BRINP2, BRINP3, BRIP1,
BRMS1L, BRPF3, BRWD1, BSCL2, BSDC1, BTBD10, BTBD19, BTBD2, BTBD3, BTC, BTD, BTN3A3, BUB1B, BUB3, BUD13, BYSL, BZW2, C10orf90, C11orf52, C11orf65, C11orf71, C11orf86, C12orf57, C12orf60, C12orf76,
C13orf46, C14orf93, C17orf58, C17orf67, C17orf75, C18orf32, C19orf33, C19orf48P, C19orf53, C19orf81, C1orf105, C1orf116, C1orf141, C1orf21, C1orf226, C1orf35, C1orf50, C1QL1, C1QTNF2, C1QTNF6, C1QTNF9, C1RL, C20orf141, C20orf203, C20orf96,
C2CD2, C2CD3, C2CD4D, C2orf76, C2orf78, C2orf92, C3, C3AR1, C3orf38, C4BPB, C4orf33, C4orf36, C4orf46, C4orf51, C5AR1, C5orf22, C5orf24, C5orf46, C5orf52, C6orf132, C6orf141, C6orf62, C6orf89, C8orf44, C9,
C9orf72, C9orf78, CA13, CA14, CA5B, CAB39L, CACNA1A, CACNA1C, CACNA1D, CACNA2D1, CACNB1, CACNG2, CACUL1, CACYBP, CADM2, CALB1, CALCOCO1, CALCOCO2, CALCRL, CALD1, CALHM3, CALHM5, CALU, CAMK1G, CAMK2B,
CAMKK1, CAMP, CAMSAP2, CAMTA1, CAMTA2, CAND1, CAP1, CAPN8, CAPS, CAPS2, CAPZA1, CARD10, CARD14, CARINH, CARS2, CASK, CASKIN2, CASP10, CASP14, CASP2, CASP4, CASS4, CAST, CASTOR3P, CASZ1,
CATSPER1, CAV1, CAV2, CAVIN2, CBFA2T2, CBR3, CBX8, CBY3, CCDC102B, CCDC12, CCDC13, CCDC137, CCDC14, CCDC146, CCDC149, CCDC15, CCDC158, CCDC159, CCDC17, CCDC174, CCDC175, CCDC18, CCDC190, CCDC192, CCDC196,
CCDC30, CCDC33, CCDC39, CCDC42, CCDC43, CCDC47, CCDC50, CCDC57, CCDC61, CCDC62, CCDC66, CCDC68, CCDC70, CCDC74A, CCDC80, CCDC85B, CCDC86, CCDC88A, CCDC88C, CCDC9B, CCL20, CCL26, CCN2, CCN3, CCNB2,
CCNB3, CCNC, CCND1, CCND3, CCNDBP1, CCNE2, CCNG1, CCNG2, CCNH, CCNI, CCNL1, CCNL2, CCNP, CCNT1, CCR1, CCR3, CCSER2, CCT3, CCT6A, CD109, CD163, CD163L1, CD24, CD274, CD300LG,
CD320, CD40, CD44, CD46, CD55, CD59, CD63, CD68, CD70, CD83, CDADC1, CDC20, CDC25A, CDC42BPA, CDC42EP1, CDC42EP2, CDC50B, CDC5L, CDC6, CDCA2, CDCA3, CDH15, CDH2, CDH24, CDH26,
CDH5, CDH7, CDHR3, CDHR4, CDK1, CDK13, CDK16, CDK17, CDK2AP2, CDK5R2, CDK5RAP1, CDK5RAP2, CDK6, CDKAL1, CDKL1, CDKL4, CDKN1B, CDKN1C, CDKN2A, CDKN2B, CDKN2C, CDKN3, CDNF, CDON, CDR2,
CDR2L, CDRT4, CDS1, CDYL, CEACAM19, CEBPG, CELA2A, CELF1, CELSR1, CEMIP2, CENPA, CENPM, CENPN, CENPO, CENPT, CEP104, CEP112, CEP128, CEP131, CEP152, CEP164, CEP20, CEP250, CEP44, CEP68,
CEP76, CEP89, CEP95, CEP97, CERS4, CERS6, CES4A, CETN3, CFAP107, CFAP141, CFAP144, CFAP20, CFAP20DC, CFAP221, CFAP418, CFAP45, CFAP54, CFAP57, CFAP61, CFAP69, CFAP74, CFB, CFD, CFDP1, CFH,
CFL2, CFLAR, CGGBP1, CGRRF1, CHAC1, CHAC2, CHAF1A, CHCHD2, CHCHD3, CHCHD7, CHD1, CHD1L, CHD2, CHD4, CHD6, CHD8, CHEK2, CHI3L2, CHIA, CHLSN, CHM, CHMP4B, CHP1, CHPF2, CHPT1,
CHRNA1, CHRNA6, CHRNB1, CHRNB4, CHST11, CHST15, CHSY1, CHURC1, CHURC1-FNTB, CIAO1, CIB4, CIC, CIDEB, CIITA, CIMIP1, CIP2A, CISH, CIT, CKLF, CKLF-CMTM1, CKS1B, CLASP1, CLCC1, CLCN1, CLCN3,
CLCN5, CLDN10, CLDN12, CLDN2, CLDN4, CLDN7, CLEC2A, CLEC2D, CLEC4G, CLEC7A, CLGN, CLIC1, CLIC5, CLINT1, CLIP1, CLIP4, CLK2, CLK4, CLN6, CLN8, CLNK, CLSTN3, CLTC, CLTRN, CLUH,
CLUL1, CLVS1, CLXN, CMC2, CMPK2, CMSS1, CMTM6, CMTR1, CNBD2, CNDP2, CNGA3, CNIH1, CNIH3, CNKSR1, CNKSR2, CNNM2, CNNM3, CNOT10, CNOT12, CNOT2, CNRIP1, CNTD1, CNTLN, CNTNAP2, CNTRL,
COA1, COA5, COA6, COA7, COASY, COBL, COBLL1, COG2, COG3, COG4, COG7, COG8, COL12A1, COL14A1, COL16A1, COL17A1, COL21A1, COL4A6, COL6A1, COL9A2, COLEC10, COLGALT1, COLQ, COMMD1, COMMD3,
COMMD4, COMMD6, COMMD7, COMTD1, COPB1, COPB2, COPG2, COPS2, COPS3, COPS4, COPS5, COPS7A, COPS7B, COQ5, COQ7, COQ8B, COQ9, CORO1C, CORO2A, COX10, COX11, COX16, COX17, COX6A1, COX6B1,
COX6B2, COX6C, COX8A, CP, CPA2, CPA4, CPD, CPEB3, CPEB4, CPED1, CPNE3, CPNE4, CPNE9, CPOX, CPQ, CPSF2, CPSF7, CPT1C, CPT2, CPVL, CRACDL, CREB3L2, CREB3L4, CREB5, CREBL2,
CREBRF, CREBZF, CREG1, CREG2, CREM, CRHR1, CRIM1, CRISP3, CRISPLD1, CRISPLD2, CRLF3, CRLS1, CRTAP, CRY1, CRYAB, CRYBG1, CRYGC, CRYGN, CRYGS, CRYL1, CRYZL1, CS, CSDE1, CSE1L, CSF1R,
CSF2RA, CSF3R, CSGALNACT1, CSMD2, CSNK1D, CSNK1E, CSNK1G3, CSNK2B, CSRNP1, CSRNP3, CSRP1, CST4, CST5, CST6, CSTF1, CSTF2, CSTF3, CTBP2, CTDSPL2, CTH, CTHRC1, CTNNA3, CTNNB1, CTNNBIP1, CTNNBL1,
CTNND1, CTNS, CTSB, CTSC, CTSD, CTSE, CTSF, CTSH, CTSS, CTTNBP2NL, CUBN, CUEDC1, CUL1, CUL2, CUL3, CUX1, CWC27, CWF19L1, CX3CR1, CXADR, CXCL10, CXCL11, CXCL17, CXCL8, CXXC5,
CYB561, CYB561A3, CYB5A, CYB5B, CYB5D2, CYB5R2, CYB5R5, CYC1, CYCS, CYGB, CYP11A1, CYP19A1, CYP27A1, CYP2R1, CYP2S1, CYP2U1, CYP39A1, CYP4F11, CYP4F12, CYP4F3, CYREN, CYRIB, CYTH1, CYTH2, DAAM1,
DAB2, DACT1, DAD1, DAGLB, DAPK2, DAPK3, DAPP1, DAW1, DAXX, DAZAP2, DBF4, DBF4B, DBI, DBNL, DCAF11, DCAF15, DCAF17, DCAF4, DCAF5, DCAF6, DCAF7, DCAF8, DCAKD, DCBLD1, DCBLD2,
DCLK1, DCLRE1B, DCP2, DCPH1, DCTN4, DCUN1D4, DCUN1D5, DCXR, DDAH1, DDHD1, DDI2, DDO, DDR1, DDR2, DDX10, DDX18, DDX19B, DDX27, DDX39A, DDX41, DDX42, DDX46, DDX47, DEDD, DEDD2,
DEGS1, DENND10, DENND1A, DENND2B, DENND2C, DENND3, DENND5A, DENND6A, DENR, DEPDC4, DEPDC5, DEPP1, DERA, DERL1, DFFB, DGAT1, DGCR8, DGKA, DGKB, DGKD, DGUOK, DHCR7, DHPS, DHRS2, DHRS3,
DHRS9, DHRSX, DHX16, DHX36, DIAPH2, DIAPH3, DIO2, DIP2B, DIPK1A, DIPK2B, DIS3L2, DISC1, DIXDC1, DKC1, DKFZp434P228, DKK1, DKK2, DLC1, DLEU1, DLG1, DLG2, DLG4, DLG5, DLGAP5, DLK2,
DLL3, DLST, DMAC2L, DMXL2, DNAAF3, DNAAF4, DNAAF5, DNAH11, DNAH12, DNAH7, DNAI3, DNAJA4, DNAJB1, DNAJB11, DNAJB12, DNAJB13, DNAJB2, DNAJB4, DNAJB5, DNAJC11, DNAJC17, DNAJC2, DNAJC25, DNAJC25-GNG10, DNAJC27,
DNAJC4, DNAJC5B, DNAJC6, DNAL4, DNASE1, DNASE2, DNER, DNM2, DNMBP, DNMT1, DNTTIP2, DOC2A, DOCK10, DOCK2, DOCK9, DOLK, DONSON, DOP1B, DORIP1, DPAGT1, DPF3, DPH5, DPP3, DPP4, DPP8,
DPP9, DPY19L1, DPY19L2, DPY19L3, DPYSL2, DR1, DRAM1, DRC12, DRC3, DRC8, DRC9, DRD2, DROSHA, DRP2, DSC2, DSCR4, DSCR8, DSE, DST, DTD1, DTHD1, DTNA, DTNBP1, DTWD1, DTX3,
DTX4, DUOX1, DUS3L, DUSP10, DUSP14, DUSP19, DUSP21, DUSP22, DUSP28, DVL2, DXO, DYNC1I1, DYNC1I2, DYNC2H1, DYNLL1, DYNLRB1, DYNLRB2, DYRK1A, DYRK4, DYSF, DZIP1L, DZIP3, E2F8, E4F1, EAF2,
EARS2, EBAG9, EBNA1BP2, EBPL, ECE1, ECH1, ECHDC1, ECI1, ECI2, ECM1, ECT2, EDEM1, EDN1, EDNRA, EDRF1, EEF1A1, EEF1E1, EEF1E1-BLOC1S5, EEF1G, EEF2, EEPD1, EFCAB11, EFCAB12, EFCAB13, EFCAB14,
EFHC1, EFL1, EFNA3, EFNA5, EFTUD2, EGF, EGFLAM, EGFR, EGLN2, EGLN3, EGR2, EHBP1, EHD1, EHD3, EHF, EIF1AD, EIF2AK3, EIF2AK4, EIF2B2, EIF2B3, EIF2B5, EIF2D, EIF2S1, EIF3A, EIF3D,
EIF3E, EIF3H, EIF4A1, EIF4A3, EIF4EBP3, EIF4G1, EIF4G3, EIF4H, EIF5, EIF5A2, EIF5B, EIF6, ELAVL1, ELF1, ELK4, ELL, ELL2, ELL3, ELMO2, ELMOD3, ELOVL6, ELP3, EMC10, EMC3, EMC4,
EMC7, EME1, EMG1, EML2, EML6, EMP1, ENAH, ENAM, ENC1, ENGASE, ENKUR, ENO1, ENOPH1, ENOSF1, ENPP2, ENPP3, ENPP4, ENPP5, ENSA, ENTPD5, ENTPD7, ENTREP1, ENTREP2, EOLA1, EP300,
EPB41, EPB41L1, EPB41L2, EPGN, EPHA1, EPHA4, EPHA6, EPHA7, EPHB1, EPHB4, EPHX3, EPM2AIP1, EPN1, EPN2, EPN3, EPOR, EPRS1, EPS15L1, EPS8, EPSTI1, EPYC, ERAL1, ERAP1, ERAP2, ERBB2,
ERBB3, ERC1, ERC2, ERCC2, ERCC4, ERCC5, ERCC6, ERGIC1, ERGIC2, ERH, ERI3, ERLN, ERMN, ERN1, ERO1A, ERP29, ERP44, ERV3-1, ESCO1, ESF1, ESM1, ESR2, ESRP1, ESRP2, ESRRG,
ESYT1, ESYT3, ETAA1, ETFA, ETS1, ETV5, EVA1A, EVI2A, EVI2B, EVI5L, EVL, EVPL, EXD1, EXO1, EXOC2, EXOC3L1, EXOC3L4, EXOC5, EXOC6B, EXOSC1, EXOSC4, EXPH5, EXT1, EXTL2, EXTL3,
EYA1, EYA2, F11R, F13A1, F2RL2, FAAH2, FAAP100, FAAP20, FAAP24, FABP4, FADS3, FAF1, FAF2, FAH, FAIM, FAM107B, FAM110A, FAM111B, FAM117A, FAM135A, FAM13A, FAM167A, FAM167B, FAM168A, FAM174A,
FAM174B, FAM177B, FAM178B, FAM182B, FAM186A, FAM204A, FAM217B, FAM222B, FAM227B, FAM229B, FAM234B, FAM240A, FAM3C, FAM47E, FAM50B, FAM76A, FAM81B, FAM89A, FAM8A1, FAM9B, FANCI, FANCL, FANCM, FANK1, FAP,
FARP2, FARS2, FASLG, FASN, FASTKD1, FASTKD2, FAT2, FAU, FAXDC2, FBH1, FBLIM1, FBLN7, FBP1, FBXL13, FBXL16, FBXL18, FBXL5, FBXO24, FBXO27, FBXO28, FBXO3, FBXO31, FBXO34, FBXO38, FBXO42,
FBXO46, FBXO9, FBXW7, FCHSD1, FCHSD2, FCRLB, FCSK, FER, FER1L6, FERMT1, FERMT2, FEZ2, FGD6, FGF1, FGF21, FGFR1, FGFRL1, FGGY, FGL1, FH, FHAD1, FHIP1B, FHIT, FHL1, FILIP1,
FIRRM, FJX1, FKBP1A, FKBP2, FKBP3, FKBP5, FKBP9, FKSG49, FLACC1, FLAD1, FLII, FLNB, FLVCR1, FLYWCH1, FMN1, FMN2, FMNL1, FMNL2, FMNL3, FMO1, FMO5, FN1, FNBP1, FNBP1L, FNBP4,
FNDC3B, FNIP2, FNTB, FOCAD, FOLR2, FOSL1, FOSL2, FOXA1, FOXB1, FOXD3, FOXG1, FOXJ3, FOXK2, FOXL1, FOXN2, FOXN3, FOXO1, FOXP1, FPGT, FRAS1, FRMD4B, FRMD5, FRMD6, FRMD8, FRMPD1,
FRMPD2, FRRS1, FRS2, FRY, FRYL, FSBP, FSIP1, FSTL4, FUNDC2, FURIN, FUT1, FUT3, FUT5, FUT8, FXR1, FYB1, FYN, FYTTD1, FZD6, G2E3, G3BP2, GAB1, GAB2, GAB3, GABARAPL1,
GABPB2, GABRB3, GABRR1, GAD1, GADD45A, GAL3ST1, GALE, GALK2, GALM, GALNT10, GALNT12, GALNT3, GALNT6, GAN, GANC, GARIN1B, GARIN2, GARIN4, GARIN5A, GARNL3, GATA3, GATAD2A, GATAD2B, GATB, GATM,
GBA1, GBE1, GBF1, GBP1, GBP2, GBP6, GC, GCA, GCC1, GCC2, GCHFR, GCNT3, GCSH, GDA, GDAP1, GDE1, GDF5, GDI2, GDPD4, GDPD5, GEM, GEMIN6, GEMIN8, GET3, GFAP,
GFM1, GFOD1, GFPT1, GFUS, GHR, GID4, GIGYF2, GIMAP5, GIPR, GJC1, GJC3, GKN2, GLCCI1, GLCE, GLDN, GLG1, GLI2, GLI3, GLIS1, GLIS3, GLOD4, GLRA3, GLRB, GLRX, GLRX2,
GLRX3, GLRX5, GLS, GLS2, GLT8D1, GMEB1, GMFB, GMNC, GMNN, GMPR2, GNA13, GNAI2, GNAI3, GNAL, GNAS, GNAZ, GNB2, GNB5, GNE, GNL3, GNPTAB, GOLGA8A, GOLIM4, GOLM1, GOLPH3,
GOLPH3L, GON4L, GON7, GORASP2, GOSR2, GPAA1, GPC4, GPD1L, GPER1, GPHN, GPLD1, GPM6A, GPN1, GPNMB, GPR108, GPR137C, GPR156, GPR157, GPR160, GPR161, GPR180, GPR183, GPR19, GPR39, GPR82,
GPR87, GPRC5A, GPRC5C, GPT2, GPX3, GRAMD1B, GRAMD1C, GRAMD4, GRB2, GREB1, GREB1L, GRHL2, GRHL3, GRIK4, GRIP1, GRK6, GRM4, GRN, GRPEL1, GRSF1, GRWD1, GSAP, GSDMC, GSDMD, GSPT1,
GSTA3, GSTA5, GSTZ1, GTF2A2, GTF2B, GTF2F2, GTPBP1, GTPBP2, GTPBP3, GTPBP6, GTSF1L, GUK1, GULP1, GXYLT2, GYS1, GZF1, H1-3, H2AJ, H2AZ2, H3-3A, H4C1, HABP2, HACD1, HACD4, HACL1,
HADHB, HAL, HAPSTR1, HAS2, HAS3, HAT1, HAUS2, HAUS4, HAUS5, HAVCR1, HBP1, HCAR3, HCLS1, HCN3, HDAC1, HDAC11, HDAC4, HDAC5, HDGF, HDGFL2, HDGFL3, HDLBP, HEATR5A, HECTD1, HECW2,
HELZ, HEPHL1, HERC1, HERC4, HERC6, HERPUD1, HES4, HESX1, HEXD, HEXIM2, HEY1, HGH1, HGS, HHIP, HHLA2, HIBADH, HIBCH, HIF1A, HILPDA, HINFP, HINT3, HIP1, HIRA, HIVEP1, HIVEP3,
HK1, HKDC1, HLA-DMA, HLA-G, HLTF, HM13, HMBS, HMCN1, HMG20A, HMGA1, HMGB2, HMGCR, HMGN5, HMGXB3, HMOX2, HNRNPA1, HNRNPAB, HNRNPC, HNRNPDL, HNRNPF, HNRNPH3, HNRNPK, HNRNPL, HNRNPLL, HNRNPM,
HNRNPR, HNRNPU, HNRNPUL1, HOATZ, HOOK2, HOPX, HOXA1, HOXA11, HOXA13, HOXA3, HOXA9, HOXB13, HOXB3, HOXB6, HOXB9, HOXC11, HOXC4, HOXC5, HOXC9, HP1BP3, HPCAL1, HPD, HPGD, HPN, HPS1,
HPS4, HRAS, HRCT1, HRH1, HROB, HS2ST1, HS3ST1, HS6ST2, HSD17B11, HSD17B2, HSD17B7, HSF1, HSF2, HSH2D, HSPA12A, HSPA1A, HSPA1B, HSPA1L, HSPA2, HSPA5, HSPB1, HSPB2, HSPB2-C11orf52, HSPB6, HSPBAP1,
HSPD1, HTR3A, HTRA2, HTT, HYAL4, HYCC1, HYI, HYLS1, IARS1, IARS2, ICA1L, ICAM1, ICE2, ICMT, ID2, IDH3A, IDS, IER2, IER5L, IFI27L2, IFI44, IFI44L, IFI6, IFIH1, IFIT1,
IFIT2, IFIT3, IFITM10, IFITM2, IFT122, IFT172, IFT27, IFT38, IFT43, IFT46, IFT52, IFT88, IFTAP, IGDCC4, IGF1R, IGFBP5, IGSF10, IGSF21, IGSF9, IKBKE, IKBKG, IL11RA, IL13RA2, IL15, IL17B,
IL17RC, IL17RD, IL18, IL18R1, IL19, IL1B, IL1R1, IL1R2, IL1RAP, IL20, IL21R, IL33R, IL34, IL36G, IL36RN, IL40, IL4I1, IL4R, IL6, IL6R, IMP4, IMPDH2, IMPG1, INAVA, ING1,
ING3, INHBA, INO80, INO80B, INO80B-WBP1, INPP4B, INPP5B, INPPL1, INSIG2, INTS11, INTS14, INTS2, INTS3, INTS4, INTS5, INTS6L, INTS7, INTS8, INTU, INVS, IP6K1, IP6K2, IPO11, IPO4, IQANK1,
IQCB1, IQCJ, IQCK, IQGAP2, IRAG1, IRF2BP2, IRF2BPL, IRF9, IRGM, ISG15, ISG20, ISG20L2, ISL2, ISOC2, ITFG1, ITFG2, ITGA2, ITGA3, ITGAE, ITGAV, ITGB1, ITGB1BP1, ITGB1BP2, ITGB2, ITGB4,
ITGB5, ITGB6, ITGBL1, ITK, ITM2C, ITPK1, ITPKB, ITPR1, ITPR2, ITSN1, IVD, IVL, IWS1, IZUMO1R, JAKMIP1, JAM2, JARID2, JMJD1C, JMY, JOSD1, JPH1, JPH2, JPT1, JPT2, JRKL,
JUNB, KALRN, KANK1, KANK3, KANSL1, KANSL2, KANSL3, KANTR, KAT6B, KAT7, KAT8, KATNBL1, KAZN, KBTBD2, KBTBD3, KCNA10, KCNAB1, KCNAB2, KCNB1, KCNC3, KCNE1, KCNE4, KCNG3, KCNJ1, KCNJ10,
KCNJ15, KCNJ5-AS1, KCNK1, KCNN3, KCNV1, KCTD10, KCTD14, KCTD15, KCTD16, KCTD2, KCTD3, KCTD9, KDM1A, KDM2A, KDM3A, KDM4A, KDM4B, KDM5C, KDM6A, KDSR, KHDC4, KHDRBS3, KHSRP, KIAA0319, KIAA0319L,
KIAA1671, KIAA2012, KIDINS220, KIF17, KIF18A, KIF1B, KIF21A, KIF23, KIF26B, KIF5C, KIFBP, KIFC1, KIFC3, KISS1, KITLG, KLC1, KLC4, KLF6, KLF7, KLHDC1, KLHDC2, KLHDC3, KLHL12, KLHL20, KLHL21,
KLHL25, KLHL27, KLHL28, KLHL3, KLHL35, KLHL4, KLHL41, KLHL8, KLK2, KLK9, KLRC1, KLRC2, KLRD1, KLRF2, KLRG1, KLRK1, KMO, KMT5A, KMT5C, KNL1, KNSTRN, KPNA1, KPNA4, KPNA6, KPNA7,
KRABD1, KRABD4, KRT15, KRT16, KRT17, KRT4, KRT6A, KRT6C, KRT7, KRT75, KRT8, KRTAP10-4, KRTAP10-5, KRTAP12-2, KRTAP2-3, KRTAP2-4, KRTAP21-3, KRTAP3-1, KRTAP3-2, KRTAP4-1, KRTAP4-6, KRTAP4-8, KSR1, KTN1, KYAT1,
L3MBTL4, LAD1, LAIR1, LAMA3, LAMA4, LAMB3, LAMB4, LAMC2, LAMTOR1, LAMTOR3, LAMTOR4, LAMTOR5, LAP3, LAPTM4B, LARP1, LARP4B, LARP6, LARS1, LARS2, LAT2, LAX1, LAYN, LBH, LBP, LCA5L,
LCMT2, LCN2, LCORL, LCP1, LDAF1, LDB2, LDHA, LDLR, LEMD1, LEMD2, LETMD1, LFNG, LGALS3, LGALS9, LGALSL, LHFPL5, LIF, LIFR, LIG1, LIMA1, LIMCH1, LIMD1, LIMK1, LIMS1, LIMS2,
LIN37, LIN52, LIN9, LINC02898, LIPA, LIPH, LIX1L, LLGL2, LMAN1L, LMAN2, LMAN2L, LMBR1, LMBR1L, LMBRD1, LMF1, LMLN, LMNA, LMO4, LMO7, LMOD1, LMTK2, LNPEP, LNPK, LNX1, LONP2,
LONRF3, LOX, LPAR1, LPAR2, LPAR6, LPIN1, LPP, LPXN, LRAT, LRATD1, LRATD2, LRBA, LRCH4, LRIG2, LRMDA, LRP10, LRP12, LRPPRC, LRRC1, LRRC20, LRRC31, LRRC36, LRRC40, LRRC49, LRRC61,
LRRC7, LRRC71, LRRC8A, LRRC9, LRRFIP2, LRRIQ3, LRRN4, LRRTM3, LRTM1, LSM12, LSM5, LTA4H, LTAP1, LTBP1, LTBP3, LTBR, LTK, LUM, LURAP1L, LXN, LY6K, LY96, LYPD1, LYPLA2, LYPLAL1,
LYRM1, LYST, LYZL2, LZTFL1, M1AP, MAB21L3, MACC1, MACF1, MACO1, MACROD2, MAD1L1, MAF1, MAFA, MAFK, MALRD1, MALSU1, MAML2, MAML3, MAN1C1, MANSC1, MANSC4, MAP1LC3B, MAP1S, MAP2K5, MAP3K10,
MAP3K11, MAP3K14, MAP3K3, MAP3K4, MAP3K7CL, MAP3K8, MAP3K9, MAP4, MAP4K3, MAP4K4, MAP7D3, MAP9, MAPDA, MAPK10, MAPK3, MAPK7, MAPK8IP3, MAPKAP1, MAPKAPK3, MAPRE3, MARCHF3, MARCHF4, MARCHF5, MARCHF7, MARCOL,
MARK2, MARK3, MARS1, MARVELD3, MASP1, MAST1, MAST4, MATCAP1, MATCAP2, MBD5, MBIP, MBLAC2, MBNL1, MBNL2, MBNL3, MBOAT7, MBP, MBTD1, MCAM, MCC, MCCC1, MCCC2, MCF2L2, MCFD2, MCL1,
MCM3, MCM4, MCM7, MCM9, MCOLN1, MCOLN3, MCPH1, MCRS1, MCTS1, MCU, MDC1, MDH1B, MDH2, MDM2, MDM4, MDN1, MDP1, MEA1, MEAK7, MECOM, MECP2, MED12L, MED15, MED19, MED20,
MED24, MED31, MED6, MED8, MEF2C, MEF2D, MEIS2, MELK, MELTF, MEOX1, MESP1, METTL13, METTL18, METTL23, MEX3B, MEX3C, MFAP2, MFAP4, MFF, MFN1, MFSD1, MFSD11, MFSD2B, MFSD6, MFSD8,
MGA, MGAT4A, MGAT5, MGAT5B, MGLL, MGME1, MGP, MGRN1, MGST1, MIA2, MICAL2, MICALL1, MICU1, MID1, MID1IP1, MIDEAS, MIEF1, MIEF2, MIGA2, MILR1, MIMS2, MINDY4, MIPOL1, MIS18A, MIS18BP1,
MITD1, MITF, MIX23, MKKS, MKLN1, MKRN2, MKRN2OS, MKS1, MLH1, MLH3, MLLT1, MLLT3, MMADHC, MMP1, MMP10, MMP12, MMP13, MMP24OS, MMP3, MMP7, MMP8, MMS19, MNAT1, MOB1B, MOB3B,
MON1A, MON1B, MORC4, MORN3, MOV10, MOV10L1, MPC2, MPDZ, MPHOSPH8, MPHOSPH9, MPIG6B, MPP1, MPP7, MPPE1, MPRIP, MPV17, MPZL1, MPZL3, MRC2, MRGBP, MRLN, MROH1, MROH2B, MROH8, MRPL18,
MRPL27, MRPL28, MRPL30, MRPL34, MRPL37, MRPL38, MRPL40, MRPL41, MRPL44, MRPL46, MRPL49, MRPL55, MRPL9, MRPS11, MRPS14, MRPS18A, MRPS18C, MRPS24, MRPS25, MRPS35, MRS2, MRTFA, MS4A15, MS4A3, MS4A5
